Compound: VU6028418
Species: Homo sapiens
Database: Probes & Drugs

Targets (7):
- SIGMAR1 (sigma receptor chaperone 1): biochemical pActivity 7.77
- CHRM4 (cholinergic receptor muscarinic 4): biochemical pActivity 6.84; cellular pActivity 8.39
- CHRM2 (cholinergic receptor muscarinic 2): cellular pActivity 5.46
- CYP3A4 (cytochrome P450 family 3 subfamily A member 4): cellular pActivity 5.72
- KCNH2 (potassium voltage-gated channel subfamily H member 2): biochemical pActivity 6.37
- CYP1A2 (cytochrome P450 family 1 subfamily A member 2): cellular pActivity 5.72
- CYP2B6 (cytochrome P450 family 2 subfamily B member 6): cellular pActivity 5.72
